# PMC10298332__F6

Organism: Homo sapiens
Source: Harmonizome dataset PFOCR Pathway Figure Associations 2024
Set type: pathway
Association: protein-pathway associations extracted from figures in published literature
Measurement: association by literature curation

The IL-17 signalling pathway by M-glucans (Pathway Figure Optical Character Recognition, )

Genes (16):
- CD4 (CD4 molecule)
- DAB2 (DAB adaptor protein 2)
- FADD (Fas associated via death domain)
- IFNG (interferon gamma)
- IL17RB (interleukin 17 receptor B)
- IL17RC (interleukin 17 receptor C)
- MAG (myelin associated glycoprotein)
- MCC (MCC regulator of Wnt signaling pathway)
- MMP9 (matrix metallopeptidase 9)
- MT-CO2 (mitochondrially encoded cytochrome c oxidase II)
- S100A9 (S100 calcium binding protein A9)
- TAB3 (TGF-beta activated kinase 1 (MAP3K7) binding protein 3)
- TRAF3 (TNF receptor associated factor 3)
- TRAF4 (TNF receptor associated factor 4)
- TRAF6 (TNF receptor associated factor 6)
- USP25 (ubiquitin specific peptidase 25)

Study: PMC10298332
Link: https://pfocr.wikipathways.org/figures/PMC10298332__F6.html
